Organism: Homo sapiens
Source: Enrichr library HMDB Metabolites
Set type: enzymes and proteins linked to a metabolite
Resource: http://www.hmdb.ca/downloads

Genes (11):
GIMAP1, GIMAP2, GIMAP4, GIMAP5, GIMAP6, GIMAP7, GIMAP8, PAOX, RP11-122K13.11, SAT1, SMOX

Gene set: N1-Acetylspermine (HMDB01186)
